Organism: Mus musculus
Source: Alliance of Genome Resources disease annotations
Evidence codes: IEA electronic annotation

Associated genes (1):
- Ndufaf3 (NADH:ubiquinone oxidoreductase complex assembly factor 3): implicated via orthology, IEA based on NDUFAF3 (Hsa), NdufAF3 (Dme)

Disease: nuclear type mitochondrial complex I deficiency 18
A nuclear type mitochondrial complex I deficiency that has material basis in homozygous or compound heterozygous mutation in the NDUFAF3 gene on chromosome 2p21.31.
Identifier: DOID:0112070
Synonyms: MC1DN18
Parent terms: is a autosomal recessive disease; is a nuclear type mitochondrial complex I deficiency
